Organism: Homo sapiens
Source: DisGeNET, all sources
Class: Disease or Syndrome

Score below 0.1, mostly text-mined (8):
ABCA3, SFTPC, ABCA4, SFTPB, NKX2-1, TRPS1, VEGFA, TBX4

Disease: Neonatal respiratory failure
UMLS: C0521648
